RUNX1 regulates transcription of genes involved in differentiation of keratinocytes
Rattus norvegicus, Reactome, Enrichment Map gene sets

Identifier: R-RNO-8939242.1
Note: members projected from human orthologs

Genes (4):
Cts7l2, Ctsk, Ctsl, Serpinb13
